# Beta cell:Pancreatic Islet

Organism: Homo sapiens
Source: Enrichr library CellMarker Augmented 2021
Set type: marker genes of a cell type
Resource: http://biocc.hrbmu.edu.cn/CellMarker/

Genes (96):
- ABI2 (abl interactor 2)
- ADCYAP1 (adenylate cyclase activating polypeptide 1)
- ALCAM (activated leukocyte cell adhesion molecule)
- ALOX5 (arachidonate 5-lipoxygenase)
- AP3B1 (adaptor related protein complex 3 subunit beta 1)
- APCDD1L (APC down-regulated 1 like)
- APLP2 (amyloid beta precursor like protein 2)
- ATP2A3 (ATPase sarcoplasmic/endoplasmic reticulum Ca2+ transporting 3)
- BMP5 (bone morphogenetic protein 5)
- CADM1 (cell adhesion molecule 1)
- CAPN13 (calpain 13)
- CASR (calcium sensing receptor)
- CD72 (CD72 molecule)
- CDH18 (cadherin 18)
- CDK5R1 (cyclin dependent kinase 5 regulatory subunit 1)
- CGRRF1 (cell growth regulator with ring finger domain 1)
- CIROZ (ciliated left-right organizer protein containing ZP-N domains)
- CNTN4 (contactin 4)
- CSDE1 (cold shock domain containing E1)
- CTSV (cathepsin V)
- CYP2U1 (cytochrome P450 family 2 subfamily U member 1)
- CYYR1 (cysteine and tyrosine rich 1)
- DLK1 (delta like non-canonical Notch ligand 1)
- EDARADD (EDAR associated via death domain)
- EFCAB14 (EF-hand calcium binding domain 14)
- ELMO1 (engulfment and cell motility 1)
- ELOVL4 (ELOVL fatty acid elongase 4)
- ENPP4 (ectonucleotide pyrophosphatase/phosphodiesterase 4)
- ENTPD3 (ectonucleoside triphosphate diphosphohydrolase 3)
- FAM222A (family with sequence similarity 222 member A)
- FAM76A (family with sequence similarity 76 member A)
- FFAR1 (free fatty acid receptor 1)
- G6PC2 (glucose-6-phosphatase catalytic subunit 2)
- GCC1 (GRIP and coiled-coil domain containing 1)
- GNAS (GNAS complex locus)
- GPM6A (glycoprotein M6A)
- GPSM1 (G protein signaling modulator 1)
- GREM1 (gremlin 1, DAN family BMP antagonist)
- GUSB (glucuronidase beta)
- GYG1 (glycogenin 1)
- HSPD1 (heat shock protein family D (Hsp60) member 1)
- IAPP (islet amyloid polypeptide)
- IGF2 (insulin like growth factor 2)
- INS (insulin)
- KLHDC8A (kelch domain containing 8A)
- LGMN (legumain)
- LRRTM3 (leucine rich repeat transmembrane neuronal 3)
- MAFA (MAF bZIP transcription factor A)
- METTL25B (methyltransferase like 25B)
- MRAP2 (melanocortin 2 receptor accessory protein 2)
- MTSS1 (MTSS I-BAR domain containing 1)
- MXRA7 (matrix remodeling associated 7)
- NECAB1 (N-terminal EF-hand calcium binding protein 1)
- NKX6-1 (NK6 homeobox 1)
- NMRK1 (nicotinamide riboside kinase 1)
- NPTX2 (neuronal pentraxin 2)
- NTPCR (nucleoside-triphosphatase, cancer-related)
- OXLD1 (oxidoreductase like domain containing 1)
- PCSK1 (proprotein convertase subtilisin/kexin type 1)
- PFKFB2 (6-phosphofructo-2-kinase/fructose-2,6-biphosphatase 2)
- PIGV (phosphatidylinositol glycan anchor biosynthesis class V)
- PIK3IP1 (phosphoinositide-3-kinase interacting protein 1)
- RAPH1 (Ras association (RalGDS/AF-6) and pleckstrin homology domains 1)
- RASA4 (RAS p21 protein activator 4)
- RASA4B (RAS p21 protein activator 4B)
- RASGRF1 (Ras protein specific guanine nucleotide releasing factor 1)
- RBP4 (retinol binding protein 4)
- RGS16 (regulator of G protein signaling 16)
- RNF130 (ring finger protein 130)
- ROBO2 (roundabout guidance receptor 2)
- RRAGB (Ras related GTP binding B)
- SALL2 (spalt like transcription factor 2)
- SCD5 (stearoyl-CoA desaturase 5)
- SEMA5A (semaphorin 5A)
- SFTPA1 (surfactant protein A1)
- SGCB (sarcoglycan beta)
- SGK3 (serum/glucocorticoid regulated kinase family member 3)
- SIAH1 (siah E3 ubiquitin protein ligase 1)
- SLC25A34 (solute carrier family 25 member 34)
- SLC30A8 (solute carrier family 30 member 8)
- SLC43A2 (solute carrier family 43 member 2)
- SOCS2 (suppressor of cytokine signaling 2)
- SORL1 (sortilin related receptor 1)
- SRD5A1 (steroid 5 alpha-reductase 1)
- SUSD4 (sushi domain containing 4)
- SYT13 (synaptotagmin 13)
- TBCC (tubulin folding cofactor C)
- TDRP (testis development related protein)
- TERF2IP (TERF2 interacting protein)
- TMEM37 (transmembrane protein 37)
- TSPAN1 (tetraspanin 1)
- VAT1L (vesicle amine transport 1 like)
- WNT4 (Wnt family member 4)
- WSCD2 (WSC domain sialate O sulfotransferase 2)
- ZNF441 (zinc finger protein 441)
- ZNF776 (zinc finger protein 776)
